Organism: Homo sapiens
Source: DSigDB
Evidence: PubChem bioassay activity

Targets (4):
- AR (androgen receptor): Potency 0.0007 uM; Ratio Potency (uM) 3.79019 uM; Ratio Potency (uM) 8.81713 uM; Potency 10.6822 uM
- TDP1 (tyrosyl-DNA phosphodiesterase 1): Potency 0.0531 uM
- NR3C1 (nuclear receptor subfamily 3 group C member 1): Ratio Potency (uM) 0.00129418 uM; Potency 0.0017 uM
- AHR (aryl hydrocarbon receptor): Potency 6.6824 uM; AhR Potency (uM) 13.3332 uM

Compound: clobetasol
